Gene set: sem-5
Organism: Caenorhabditis elegans
Source: WormEnrichr library Gene Interaction Hubs BioGRID 2018
Set type: interaction partners of the named gene

Genes (103):
akap-17A, akt-1, atp-3, atrn-1, B0198.3, bar-1, cdc-25.1, ced-10, che-2, chk-1, cyc-1, cye-1, dab-1, daf-14, daf-2, did-2, din-1, dpy-2, dpy-7, dsl-5, dsl-7, egas-3, egas-4, egl-15, emb-30,
emb-5, eor-1, eor-2, epi-1, F46F2.4, F54D5.5, flor-1, gldi-11, gsk-3, hda-1, hlh-8, hmg-1.2, hmp-2, hsp-16.11, icd-1, ipp-5, itr-1, lag-1, lag-2, lam-2, let-502, let-60, let-756, lin-40, lrp-1,
magu-2, mdf-1, mei-2, mel-11, mes-1, mex-3, mex-5, mog-4, mog-5, mom-2, mre-11, mua-3, mup-4, old-1, osm-1, pal-1, par-5, par-6, pat-3, pax-3, pha-4, plc-1, pop-1, pos-1, ptr-23,
ptr-4, R151.4, rbr-2, rme-2, rop-1, sdz-23, sel-12, sel-8, sel-9, sem-5, sip-1, sma-6, smo-1, sop-3, sos-1, spd-2, spn-4, spr-1, sur-6, tam-1, tra-2, unc-120, unc-52, unc-62, vps-20,
vps-28, vps-36, zyg-9
